# translation

Organism: Candidozyma auris
Source: Gene Ontology annotations
Aspect: biological process
Evidence codes: IEA electronic annotation

The cellular metabolic process in which a protein is formed, using the sequence of a mature mRNA or circRNA molecule to specify the sequence of amino acids in a polypeptide chain. Translation is mediated by the ribosome, and begins with the formation of a ternary complex between aminoacylated initiator methionine tRNA, GTP, and initiation factor 2, which subsequently associates with the small subunit of the ribosome and an mRNA or circRNA. Translation ends with the release of a polypeptide chain from the ribosome.

Genes annotated directly: acts upstream of or within, IEA (217):
CJI97_004087, B9J08_000064, B9J08_003655, B9J08_004672, B9J08_003755, CJI97_000461, B9J08_001885, CJI97_001525, B9J08_003596, B9J08_003756, B9J08_003560, B9J08_000998, CJI97_003207, B9J08_005005, B9J08_003605, CJI97_004691, B9J08_004761, CJI97_001912, CJI97_002614, CJI97_000568, B9J08_003249, B9J08_004146, B9J08_004958, B9J08_002622, CJI97_001820,
CJI97_004617, CJI97_000974, CJI97_002159, CJI97_000070, CJI97_003406, B9J08_003290, CJI97_001298, CJI97_002583, CJI97_005419, CJI97_002655, CJI97_003199, B9J08_003393, B9J08_000698, B9J08_003011, CJI97_005465, CJI97_001328, CJI97_003830, B9J08_000461, CJI97_004102, CJI97_003459, B9J08_001851, B9J08_002921, B9J08_003696, B9J08_003023, CJI97_001064,
B9J08_005152, CJI97_004209, B9J08_004835, CJI97_000255, B9J08_003288, B9J08_003677, CJI97_002016, B9J08_002802, CJI97_000112, CJI97_005234, CJI97_000572, B9J08_000697, B9J08_003695, B9J08_000185, CJI97_003468, B9J08_000254, CJI97_003324, CJI97_005042, B9J08_005099, B9J08_000823, CJI97_003388, CJI97_005040, B9J08_001128, B9J08_001837, CJI97_001488,
B9J08_001708, CJI97_000714, B9J08_003127, B9J08_004431, B9J08_001156, CJI97_001478, CJI97_002864, CJI97_000606, B9J08_004067, B9J08_003634, B9J08_000727, B9J08_000090, B9J08_000091, CJI97_003032, B9J08_002786, CJI97_003348, CJI97_004069, B9J08_005230, B9J08_001046, B9J08_002605, CJI97_003162, CJI97_004780, CJI97_003752, B9J08_004767, CJI97_003829,
CJI97_005236, B9J08_002809, B9J08_003935, CJI97_004017, B9J08_000554, CJI97_003094, CJI97_003678, B9J08_000605, B9J08_003273, B9J08_000107, CJI97_005312, CJI97_004454, CJI97_000607, B9J08_001686, B9J08_000955, B9J08_000878, CJI97_000772, B9J08_000136, B9J08_003331, CJI97_000141, CJI97_002622, B9J08_000569, CJI97_003363, CJI97_000555, B9J08_000771,
B9J08_001044, CJI97_000187, CJI97_000729, CJI97_005335, B9J08_001278, CJI97_002995, CJI97_000206, CJI97_004303, B9J08_001880, CJI97_002483, CJI97_005363, CJI97_002841, CJI97_003730, CJI97_002370, B9J08_005324, CJI97_000699, B9J08_004391, CJI97_005073, B9J08_003274, B9J08_001822, CJI97_000147, B9J08_003089, CJI97_001066, B9J08_005279, B9J08_001974,
CJI97_003082, B9J08_003919, B9J08_003248, B9J08_001922, CJI97_000728, CJI97_002834, CJI97_005396, CJI97_000556, B9J08_002961, B9J08_005352, CJI97_003669, B9J08_000553, CJI97_003323, B9J08_000713, B9J08_000346, B9J08_005336, B9J08_005150, B9J08_002277, B9J08_003582, CJI97_002546, CJI97_000698, B9J08_003530, B9J08_004990, B9J08_003384, CJI97_004135,
CJI97_000634, CJI97_002531, CJI97_003603, CJI97_003349, B9J08_004956, B9J08_003953, B9J08_000565, B9J08_005312, CJI97_003633, B9J08_002601, CJI97_003708, B9J08_005382, CJI97_005435, CJI97_005407, CJI97_004495, B9J08_000217, B9J08_002779, B9J08_002473, B9J08_001081, B9J08_000604, B9J08_002367, B9J08_000632, CJI97_003771, B9J08_000038, CJI97_005183,
B9J08_003313, CJI97_005088, CJI97_000841, CJI97_002512, CJI97_002659, CJI97_003770, CJI97_001018, B9J08_001870, B9J08_000142, CJI97_000896, CJI97_000096, B9J08_000203, B9J08_005253, CJI97_000219, B9J08_004006, B9J08_004238, B9J08_003975

Further genes annotated to more specific terms (125):
B9J08_000200, B9J08_000260, B9J08_000293, B9J08_000351, B9J08_000356, B9J08_000522, B9J08_000638, B9J08_000996, B9J08_001049, B9J08_001068, B9J08_001095, B9J08_001243, B9J08_001413, B9J08_001568, B9J08_001624, B9J08_001702, B9J08_001706, B9J08_001765, B9J08_001797, B9J08_001841, B9J08_001871, B9J08_001878, B9J08_001917, B9J08_001999, B9J08_002113,
B9J08_002115, B9J08_002116, B9J08_002124, B9J08_002307, B9J08_002399, B9J08_002484, B9J08_002651, B9J08_002778, B9J08_002813, B9J08_002826, B9J08_003118, B9J08_003238, B9J08_003256, B9J08_003330, B9J08_003501, B9J08_003610, B9J08_003629, B9J08_003708, B9J08_003749, B9J08_003918, B9J08_003934, B9J08_004125, B9J08_004145, B9J08_004147, B9J08_004297,
B9J08_004356, B9J08_004385, B9J08_004400, B9J08_004423, B9J08_004519, B9J08_004579, B9J08_004730, B9J08_004843, B9J08_004921, B9J08_004993, B9J08_004999, B9J08_005057, B9J08_005456, CJI97_000203, CJI97_000212, CJI97_000328, CJI97_000356, CJI97_000524, CJI97_000712, CJI97_000789, CJI97_000932, CJI97_000994, CJI97_001069, CJI97_001191, CJI97_001363,
CJI97_001430, CJI97_001450, CJI97_001484, CJI97_001511, CJI97_001686, CJI97_001749, CJI97_001943, CJI97_002027, CJI97_002190, CJI97_002304, CJI97_002306, CJI97_002307, CJI97_002368, CJI97_002426, CJI97_002458, CJI97_002532, CJI97_002539, CJI97_002578, CJI97_002704, CJI97_002833, CJI97_002881, CJI97_003190, CJI97_003313, CJI97_003325, CJI97_003331,
CJI97_003365, CJI97_003369, CJI97_003405, CJI97_003575, CJI97_003683, CJI97_003782, CJI97_004088, CJI97_004103, CJI97_004188, CJI97_004208, CJI97_004210, CJI97_004359, CJI97_004419, CJI97_004448, CJI97_004463, CJI97_004486, CJI97_004721, CJI97_004873, CJI97_004933, CJI97_005005, CJI97_005076, CJI97_005082, CJI97_005141, CJI97_005447, CJI97_005470

Identifier: GO:0006412
Synonyms: protein translation
Parent terms: is a macromolecule biosynthetic process; is a protein metabolic process; part of protein biosynthetic process
Child terms with annotated genes: cytoplasmic translation (18); translational initiation (29); translational elongation (19); translational termination (9); tRNA aminoacylation for protein translation (66); mitochondrial translation (6)
